Relations of Homo sapiens LILRB2 in curated interaction databases, through Pathway Commons

LILRB2 interacts with ANGPTL2 (IntAct/DIP) [PMID 22660330, 24899623]; ANGPTL5 (IntAct/DIP) [PMID 22660330, 24899623]; B2M (IntAct/DIP) [PMID 17056715, 24018270, 27649529]; EBI3 (IntAct) [PMID 24018270]; H2AX (IntAct) [PMID 16455647]; HLA-A (IntAct/HPRD) [PMID 12853576, 24018270, 27649529]; HLA-B (IntAct/BioGRID/HPRD) [PMID 12853576, 24018270, 27649529]; HLA-C (IntAct/DIP/BioGRID) [PMID 12853576, 17056715, 24018270]; HLA-F (IntAct/BioGRID/HPRD) [PMID 11169396, 24018270]; HLA-G (IntAct/DIP/BioGRID) [PMID 12853576, 16455647, 17056715, 22802125, 24018270, 24899623 and 1 more]; INS (IntAct) [PMID 24018270]; KIR2DL1 (IntAct) [PMID 12853576]; KPNA2 (IntAct) [PMID 24018270]; LILRA3 (IntAct/BioGRID) [PMID 26186194, 28514442, 33961781]; LILRB4 (IntAct/BioGRID) [PMID 28514442, 33961781]; NOTCH1 (IntAct) [PMID 25714926]; PTPN6 (IntAct/BioGRID/HPRD) [PMID 9531263, 9842885, 18802077].